Organism: Caenorhabditis elegans
Source: WormEnrichr library GO Biological Process AutoRIF
Set type: genes linked to the term through PubMed papers that mention both

Genes (131):
- eat-4 (Major facilitator superfamily (MFS) profile domain-containing protein;putative vesicular glutamate transporter eat-4)
- hsp-12.2 (Heat shock protein Hsp-12.2)
- daf-12 (Nuclear hormone receptor HR3;Nuclear hormone receptor family member daf-12)
- let-268 (Procollagen-lysine,2-oxoglutarate 5-dioxygenase)
- npr-1 (Neuropeptide receptor npr-1)
- dlk-1 (Mitogen-activated protein kinase kinase kinase dlk-1)
- let-607 (CREB-H transcription factor homolog let-607)
- lin-12 (lin-12/Notch intracellular domain)
- kpc-1 (Furin-like protease kpc-1)
- mec-4 (Degenerin mec-4)
- vglu-2 (Major facilitator superfamily (MFS) profile domain-containing protein)
- mel-28 (Protein mel-28)
- sem-2 (Transcription factor sem-2)
- cyb-3 (G2/mitotic-specific cyclin-B3)
- nhr-8 (Nuclear hormone receptor family member nhr-8)
- cyh-1 (Cyclin-H)
- ced-3 (Cell death protein 3 subunit p17)
- elt-7 (Transcription factor elt-7)
- wee-1.3 (Membrane-associated tyrosine- and threonine-specific cdc2-inhibitory kinase wee-1.3)
- dpy-21 (Lysine-specific demethylase 9)
- cacn-1 (Splicing factor Cactin)
- unc-30 (Homeobox domain-containing protein;Homeobox protein unc-30)
- unc-129 (BMP-like protein unc-129)
- cdc-42 (Cell division control protein 42 homolog)
- nhr-31 (Nuclear hormone receptor family member nhr-31)
- unc-62 (Homeobox protein unc-62)
- ins-35 (INSulin related)
- fil-1 (Lipase)
- cgh-1 (ATP-dependent RNA helicase cgh-1)
- daf-28 (uncharacterized protein)
- sma-9 (Transcription factor sma-9)
- dmd-3 (Doublesex- and mab-3-related transcription factor dmd-3)
- sig-7 (Peptidyl-prolyl cis-trans isomerase sig-7)
- pgrn-1 (Granulins domain-containing protein)
- lea-1 (Plant Late Embryo Abundant (LEA) related)
- acn-1 (Inactive angiotensin-converting enzyme-related protein)
- elc-2 (Elongin-C)
- lin-14 (Protein lin-14)
- ins-7 (Insulin-like peptide 7;putative insulin-like peptide beta-type 4)
- hsp-90 (Heat shock protein 90)
- prdx-2 (Peroxiredoxin prdx-2)
- lin-40 (DIOX_N domain-containing protein;ELM2 domain-containing protein)
- apl-1 (Amyloid-beta-like protein)
- egl-43 (Zinc finger protein egl-43)
- npr-3 (Neuropeptide receptor 3)
- ifg-1 (MIF4G domain-containing protein)
- hsp-4 (Endoplasmic reticulum chaperone BiP homolog;Heat shock 70 kDa protein D)
- lin-3 (EGF-like domain-containing protein;Protein lin-3)
- sams-1 (putative S-adenosylmethionine synthase 1)
- mlt-10 (Molting protein mlt-10)
- mrck-1 (Serine/threonine-protein kinase mrck-1;non-specific serine/threonine protein kinase)
- unc-3 (Transcription factor unc-3)
- nhr-23 (Nuclear hormone receptor family member nhr-23)
- hbl-1 (C2H2-type domain-containing protein;Hunchback-like protein)
- lin-42 (PAS domain-containing protein;Period protein homolog lin-42)
- dbl-1 (Protein dbl-1)
- mtl-1 (Metallothionein-1)
- daf-36 (Cholesterol 7-desaturase)
- ssu-1 (Sulfotransferase ssu-1)
- swsn-2.2 (SWI/SNF chromatin-remodeling accessory subunit 2)
- dyn-1 (Dynamin)
- nhr-1 (Nuclear hormone receptor family member nhr-1;Nuclear receptor domain-containing protein)
- sbt-1 (Neuroendocrine protein 7B2)
- swsn-4 (SWI/SNF chromatin remodeling complex core catalytic subunit swsn-4)
- let-502 (Rho-associated protein kinase let-502)
- skn-1 (BZIP domain-containing protein;Protein skinhead-1)
- egl-45 (Eukaryotic translation initiation factor 3 subunit A)
- rib-2 (Exostosin-like-3 homolog)
- hsf-1 (Heat shock transcription factor hsf-1)
- lin-41 (Protein lin-41)
- blmp-1 (B lymphocyte-induced maturation protein 1 homolog)
- sir-2.1 (NAD-dependent protein deacetylase sir-2.1)
- slo-1 (BK channel;Calcium-activated potassium channel slo-1)
- ham-3 (SWI/SNF chromatin-remodeling accessory subunit 1)
- sup-26 (RRM domain-containing protein)
- rho-1 (Ras-like GTP-binding protein rhoA)
- daf-7 (Dauer larva development regulatory growth factor daf-7)
- cyl-1 (Cyclin L homolog cyl-1)
- ptr-4 (SSD domain-containing protein)
- nhr-25 (Nuclear hormone receptor family member nhr-25)
- sem-4 (Spalt-like protein sem-4)
- unc-130 (Forkhead box protein unc-130)
- elt-2 (Transcription factor elt-2)
- ain-2 (ALG-1)
- daf-16 (Forkhead box protein O)
- end-1 (GATA-type domain-containing protein)
- end-3 (GATA-type domain-containing protein)
- aak-2 (5'-AMP-activated protein kinase catalytic subunit alpha-2)
- psr-1 (Bifunctional arginine demethylase and lysyl-hydroxylase psr-1;JmjC domain-containing protein)
- wsp-1 (CRIB domain-containing protein)
- nhr-40 (Nuclear hormone receptor family member nhr-40)
- cut-3 (Cuticlin-3)
- pha-4 (Defective pharyngeal development protein 4)
- lro-1 (Lysosome-Related Organelle protein)
- daf-22 (Non-specific lipid-transfer protein-like 2)
- nhr-67 (Nuclear hormone receptor family member nhr-67)
- nhr-49 (NR LBD domain-containing protein;Nuclear hormone receptor family member nhr-49)
- lig-4 (DNA ligase IV)
- rbr-2 (Lysine-specific demethylase rbr-2)
- lin-22 (Helix-loop-helix protein lin-22)
- ain-1 (ALG-1 INteracting protein)
- sax-7 (Fibronectin type-III domain-containing protein;Neuroglian)
- dnj-24 (J domain-containing protein)
- ced-9 (Apoptosis regulator ced-9)
- mes-1 (Protein mes-1)
- vhl-1 (von Hippel-Lindau tumor suppressor homolog)
- lag-2 (Protein lag-2)
- mdt-28 (Coiled-coil domain-containing protein mdt-28)
- daf-2 (Insulin-like receptor subunit beta;Protein kinase domain-containing protein;receptor protein-tyrosine kinase)
- vha-20 (Renin receptor-like C-terminal transmembrane spanning segment domain-containing protein)
- F15E6.3 (Glycine-rich cell wall structural protein)
- tra-1 (Sex-determining transformer protein 1)
- nurf-1 (Bromo domain-containing protein;Bromodomain-containing protein;DDT domain-containing protein;Nucleosome-remodeling factor subunit NURF301;Nucleosome-remodeling factor subunit NURF301-like)
- cdk-1 (Cyclin-dependent kinase 1)
- hsp-6 (Heat shock protein hsp-6)
- atx-2 (Ataxin-2 homolog;Sm domain-containing protein)
- lin-28 (Protein lin-28)
- cdc-25.2 (M-phase inducer phosphatase;M-phase inducer phosphatase cdc-25.2)
- alkb-8 (Fe2OG dioxygenase domain-containing protein)
- dma-1 (LRRCT domain-containing protein)
- clec-174 (C-type lectin domain-containing protein)
- let-23 (Receptor tyrosine-protein kinase let-23;receptor protein-tyrosine kinase)
- ins-1 (Insulin-like peptide INSL5)
- sao-1 (GYF domain-containing protein;Suppressor of aph-1)
- cyd-1 (G1/S-specific cyclin-D)
- daf-9 (3-ketosteroid oxygenase;Cytochrome P450)
- unc-55 (Nuclear hormone receptor unc-55)
- rol-6 (Cuticle collagen rol-6)
- age-1 (Phosphatidylinositol 3-kinase age-1)
- nmy-2 (Myosin-11)
- set-4 (Histone-lysine N-methyltransferase Suv4-20)

Set: regulation of anatomical structure morphogenesis (GO:0022603)
